Disease: orofacial cleft
Species: Homo sapiens
Database: Alliance of Genome Resources disease annotations
Description: A physical disorder that is characterized by cleft lip and/or cleft palate that result in feeding, speech and hearing problems caused by failures during development.
Identifier: DOID:0050567
Synonyms: CLEFT LIP/PALATE; cleft lip or cleft palate; nonsyndromic cleft lip/palate; nonsyndromic orofacial cleft; OFC; orofacial clefting
Parent terms: is a physical disorder; is a syndrome; is a Jaw Abnormalities; is a Mouth Abnormalities; is a lip disease
Child terms with annotated genes: craniofaciocardiohepatic syndrome (1); orofacial cleft 5 (1); orofacial cleft 7 (1); orofacial cleft 8 (1); orofacial cleft 10 (1); orofacial cleft 11 (1); orofacial cleft 15 (1); orofacial cleft 6 (1); oblique facial clefting 1 (1); cleft palate (43); cleft lip (27)
Evidence codes: IAGP association of genotype and phenotype; IEA electronic annotation

Associated genes (11):
- ACSS2 (acyl-CoA synthetase short chain family member 2): implicated, IAGP PMID:27229527; IAGP PMID:28543373
- AXIN2 (axin 2): implicated, IAGP PMID:19119171
- CRISPLD2 (cysteine rich secretory protein LCCL domain containing 2): implicated via orthology, IEA based on crispld2 (Dre)
- GSTT1 (glutathione S-transferase theta 1): implicated, IAGP PMID:11505167
- LOXHD1 (lipoxygenase homology PLAT domains 1): implicated, IAGP PMID:27242896
- MEIS2 (Meis homeobox 2): implicated, IAGP PMID:24678003
- MSX1 (msh homeobox 1): implicated via orthology, IEA based on Msx1 (Mmu)
- MYH9 (myosin heavy chain 9): implicated, IAGP PMID:18716610; IAGP PMID:17337617; IAGP PMID:19891592; 1 more
- PHYH (phytanoyl-CoA 2-hydroxylase): implicated, IAGP PMID:27229527
- SPECC1L (sperm antigen with calponin homology and coiled-coil domains 1 like): implicated via orthology, IEA based on specc1lb (Dre)
- TFAP2A (transcription factor AP-2 alpha): implicated via orthology, IEA based on Tfap2a (Mmu)

Shown not to apply (1):
- GSTM1 (glutathione S-transferase mu 1): not implicated, IAGP PMID:11471167

Further genes annotated to more specific terms (54):
- ALX1 (ALX homeobox 1)
- AMOTL1 (angiomotin like 1)
- ARHGAP29 (Rho GTPase activating protein 29)
- B3GLCT (beta 3-glucosyltransferase)
- BMP4 (bone morphogenetic protein 4)
- CAPZB (capping actin protein of muscle Z-line subunit beta)
- CDC42 (cell division cycle 42)
- CDH1 (cadherin 1)
- CHUK (component of inhibitor of nuclear factor kappa B kinase complex)
- COL11A2 (collagen type XI alpha 2 chain)
- COL21A1 (collagen type XXI alpha 1 chain)
- COL2A1 (collagen type II alpha 1 chain)
- COLEC11 (collectin subfamily member 11)
- CTNND1 (catenin delta 1)
- DLX4 (distal-less homeobox 4)
- FGF1 (fibroblast growth factor 1)
- FGFR1 (fibroblast growth factor receptor 1)
- FLNB (filamin B)
- FOXE1 (forkhead box E1)
- GDF6 (growth differentiation factor 6)
- GOLGB1 (golgin B1)
- GRHL3 (grainyhead like transcription factor 3)
- HOXA2 (homeobox A2)
- IRF6 (interferon regulatory factor 6)
- KDM1A (lysine demethylase 1A)
- KIF7 (kinesin family member 7)
- LRRC32 (leucine rich repeat containing 32)
- MAPRE2 (microtubule associated protein RP/EB family member 2)
- MID1 (midline 1)
- MTHFD1 (methylenetetrahydrofolate dehydrogenase, cyclohydrolase and formyltetrahydrofolate synthetase 1)
- MTHFR (methylenetetrahydrofolate reductase)
- NECTIN1 (nectin cell adhesion molecule 1)
- NEDD4L (NEDD4 like E3 ubiquitin protein ligase)
- NOG (noggin)
- PIEZO2 (piezo type mechanosensitive ion channel component 2)
- POMT1 (protein O-mannosyltransferase 1)
- PRMT1 (protein arginine methyltransferase 1)
- RIPK4 (receptor interacting serine/threonine kinase 4)
- ROR2 (ROR family WNT receptor 2)
- SATB2 (SATB homeobox 2)
- SDC2 (syndecan 2)
- SIX2 (SIX homeobox 2)
- SLC19A1 (solute carrier family 19 member 1)
- STAC3 (SH3 and cysteine rich domain 3)
- SUMO1 (small ubiquitin like modifier 1)
- TBX22 (T-box transcription factor 22)
- TGFBR2 (transforming growth factor beta receptor 2)
- TOX3 (TOX high mobility group box family member 3)
- TP63 (tumor protein p63)
- TRIM67 (tripartite motif containing 67)
- TRIM9 (tripartite motif containing 9)
- TUBB (tubulin beta class I)
- UFD1 (ubiquitin recognition factor in ER associated degradation 1)
- YAP1 (Yes1 associated transcriptional regulator)
